Relations of Homo sapiens MDM2 in MSigDB transcription factor motif sets, through Pathway Commons

MDM2 has its expression controlled by FOXF2; JUN; MAFG; NFE2; REPIN1; TP53 [PMID 7651818, 8319905, 10837373, 12138177, 15546879, 16439685 and 12 more].